# GDP-L-fucose metabolic process

Organism: Mus musculus
Source: Gene Ontology annotations
Aspect: biological process
Evidence codes: IEA electronic annotation; ISO sequence orthology; ISS sequence or structural similarity

The chemical reactions and pathways involving GDP-L-fucose, a substance composed of L-fucose in glycosidic linkage with guanosine diphosphate.

Genes annotated directly (1):
- Fut8 (fucosyltransferase 8): involved in, ISS; IEA; ISO

Further genes annotated to more specific terms (6):
- Fpgt (fucose-1-phosphate guanylyltransferase)
- Gfus (GDP-L-fucose synthase)
- Gmds (GDP-mannose 4, 6-dehydratase)
- Slc35c1 (solute carrier family 35, member C1)
- Fuom (fucose mutarotase)
- Fcsk (fucose kinase)

Identifier: GO:0046368
Synonyms: GDP-L-fucose metabolism
Parent terms: is a nucleotide-sugar metabolic process
Child terms with annotated genes: GDP-L-fucose biosynthetic process (6)
